GO term: lymphatic endothelial cell differentiation
Species: Xenopus tropicalis
Database: Gene Ontology annotations
Description: The process in which a venous blood vessel endothelial cell acquires specialized features of a lymphatic vessel endothelial cell, a thin flattened cell that lines the inside surfaces of lymph vessels.
Identifier: GO:0060836
Parent terms: is a endothelial cell differentiation; part of lymph vessel development
Aspect: biological process
Evidence codes: IEA electronic annotation

Genes annotated directly (1):
- ptger3 (prostaglandin E receptor 3): acts upstream of or within, IEA
